regulation of actin phosphorylation (GO:0043538)
Homo sapiens, miEAA, GO Annotations indirect mature

microRNAs (81):
- hsa-miR-4755-5p
- hsa-miR-142-3p
- hsa-miR-206
- hsa-miR-30c-5p
- hsa-miR-142-5p
- hsa-miR-4724-3p
- hsa-miR-556-3p
- hsa-miR-193b-3p
- hsa-miR-5680
- hsa-miR-25-3p
- hsa-miR-18a-5p
- hsa-miR-5694
- hsa-miR-383-5p
- hsa-miR-126-3p
- hsa-miR-4446-5p
- hsa-miR-3074-3p
- hsa-miR-214-3p
- hsa-miR-4766-5p
- hsa-miR-20a-5p
- hsa-miR-1252-3p
- hsa-miR-8054
- hsa-miR-30d-5p
- hsa-miR-4280
- hsa-miR-103a-3p
- hsa-miR-30a-5p
- hsa-miR-1909-5p
- hsa-miR-520f-3p
- hsa-miR-106b-5p
- hsa-miR-216b-3p
- hsa-miR-8062
- hsa-miR-367-3p
- hsa-miR-8061
- hsa-miR-548n
- hsa-miR-30e-5p
- hsa-miR-513a-3p
- hsa-miR-18b-5p
- hsa-miR-92b-3p
- hsa-miR-1-3p
- hsa-miR-32-3p
- hsa-miR-548at-5p
- hsa-miR-155-5p
- hsa-miR-107
- hsa-miR-1303
- hsa-miR-6073
- hsa-miR-5006-3p
- hsa-miR-5590-3p
- hsa-miR-4762-3p
- hsa-miR-577
- hsa-miR-4699-3p
- hsa-miR-448
- hsa-miR-302c-3p
- hsa-miR-30b-5p
- hsa-miR-17-5p
- hsa-miR-3977
- hsa-miR-548av-5p
- hsa-miR-519d-3p
- hsa-miR-4760-5p
- hsa-miR-377-3p
- hsa-miR-32-5p
- hsa-miR-363-3p
- hsa-miR-6883-3p
- hsa-miR-5589-3p
- hsa-miR-7849-3p
- hsa-miR-561-3p
- hsa-miR-5681a
- hsa-miR-3606-3p
- hsa-miR-92a-3p
- hsa-miR-223-3p
- hsa-miR-6849-5p
- hsa-miR-548k
- hsa-miR-513c-3p
- hsa-miR-4735-3p
- hsa-miR-488-3p
- hsa-miR-6730-5p
- hsa-miR-3681-5p
- hsa-miR-7852-3p
- hsa-miR-3162-3p
- hsa-miR-491-3p
- hsa-miR-93-5p
- hsa-miR-302f
- hsa-miR-20b-5p
